Organism: Homo sapiens
Source: Gene Ontology annotations
Aspect: molecular function
Evidence codes: IEA electronic annotation; ISS sequence or structural similarity

Genes annotated directly (1):
- APTX (aprataxin): enables, IEA; ISS

GO term: DNA-3'-diphospho-5'-guanosine diphosphatase activity
Catalysis of the reaction: a 3'-end 2'-deoxyribonucleotide-3'-diphospho-5'-guanosine-DNA + H2O = a 3'-end 2'-deoxyribonucleotide 3'-phosphate-DNA + GMP + 2 H+.
Identifier: GO:0120108
Synonyms: DNA-3'pp5'G guanylate hydrolase
Parent terms: is a pyrophosphatase activity
